SNORD60 (Homo sapiens): relations recorded in curated interaction databases

SNORD60 interacts with RNA28S5 (IntAct) [PMID 27184079]; SIRT7 (BioGRID) [PMID 26867678].